Set: Everted lower lip vermilion
Species: Homo sapiens
Database: Enrichr library DisGeNET
Set type: genes associated with a disease
Resource: https://www.disgenet.org

Genes (86):
RAB3GAP2, EEF1A2, BAZ1B, HSPG2, EDNRA, EDA, OBSL1, SLC25A24, WDR35, SMARCA2, SCARF2, IDUA, IFT52, TBL2, PSAT1, FHL1, MED13L, ABCA12, ERCC5, CYP4F22, SULT2B1, POMGNT1, BCL11A, GBA1, BDNF,
ERCC1, EDA2R, CHAMP1, CCDC8, PLXND1, MED25, EDARADD, FRMD4A, LIMK1, ALOXE3, ERCC2, MGAT2, PHGDH, ELN, KANSL1, SPECC1L, RPS6KA3, ANTXR1, TGM1, MYO18B, RFC2, ABHD5, IFT43, ABCC9, MECP2,
FOXC1, NFIX, ALOX12B, RAB3GAP1, WT1, GTF2IRD1, ADAMTS2, TBL1XR1, IGF1R, FBXL4, MBD5, ATRX, GTF2I, SOX11, SMG9, NIPAL4, CLIP2, EDAR, EHMT1, KIFBP, PITX2, MYCN, IFT122, FGD1, FOXG1,
MSX1, WDR19, LIPN, NRAS, PAX6, TFAP2A, ERCC6, CUL7, HGSNAT, TFAP2B, REV3L
